nail disease
Drosophila melanogaster, Alliance of Genome Resources disease annotations

An integumentary system disease that is located in nail.

Identifier: DOID:4123
Synonyms: nail diseases
Parent terms: is a integumentary system disease; is a skin disease
Child terms with annotated genes: T-cell immunodeficiency, congenital alopecia, and nail dystrophy (1); photosensitive trichothiodystrophy 1 (1); chronic mucocutaneous candidiasis (1); Malformed Nails (7); nail-patella syndrome (2)
Evidence codes: IEA electronic annotation

Associated genes (1):
- jumu (jumeau): implicated via orthology, IEA based on FOXN1 (Hsa)

Further genes annotated to more specific terms (11):
bsk, CG4328, Chi, Dr, Etl1, p53, Pex1, sky, stan, Vha55, Xpd
